Organism: Homo sapiens
Source: Enrichr library DisGeNET
Set type: genes associated with a disease
Resource: https://www.disgenet.org

Genes (22):
- CD34 (CD34 molecule)
- CSF3 (colony stimulating factor 3)
- FOXP3 (forkhead box P3)
- FSD1 (fibronectin type III and SPRY domain containing 1)
- FSD1L (fibronectin type III and SPRY domain containing 1 like)
- GSTP1 (glutathione S-transferase pi 1)
- HMGB1 (high mobility group box 1)
- IFNG (interferon gamma)
- IL17A (interleukin 17A)
- IL2 (interleukin 2)
- IL21 (interleukin 21)
- IL23A (interleukin 23 subunit alpha)
- IL6 (interleukin 6)
- KCTD9 (potassium channel tetramerization domain containing 9)
- MIR122 (microRNA 122)
- MIR374A (microRNA 374a)
- MIR542 (microRNA 542)
- MMP9 (matrix metallopeptidase 9)
- RORA (RAR related orphan receptor A)
- SLC10A1 (solute carrier family 10 member 1)
- SSRP1 (structure specific recognition protein 1)
- TLR3 (toll like receptor 3)

Gene set: Acute-On-Chronic Liver Failure
